microRNA set: negative regulation of JNK cascade (GO:0046329)
Species: Homo sapiens
Database: miEAA, GO Annotations mature

microRNAs (1):
hsa-miR-92a-3p
